# mitochondrial membrane organization

Organism: Canis lupus familiaris
Source: Gene Ontology annotations
Aspect: biological process
Evidence codes: IEA electronic annotation

A process that is carried out at the cellular level which results in the assembly, arrangement of constituent parts, or disassembly of a mitochondrial membrane, either of the lipid bilayer surrounding a mitochondrion.

Genes annotated directly: involved in, IEA (5):
MFN2, PLSCR3, PRELID3B, STARD7, TIMM50

Further genes annotated to more specific terms (38):
A0A8I3MKK5, A0A8I3MVR8, A0A8I3N3U1, A0A8I3NRQ5, A0A8I3PWE7, A0A8I3RX57, A0A8I3SCM9, AGK, APOOL, BCS1L, CHCHD3, COX18, DNAJC11, GHITM, IMMT, LETM1, LMNB2, LOC102152929, LOC119870656, MAIP1, MICOS13, MIMS1, MTX1, MTX3, NDUFA13,
OXA1L, ROMO1, SAMM50, TAFAZZIN, TIMM10, TIMM10B, TIMM22, TIMM29, TIMM9, TMEM11, TMEM126A, TOMM70, UQCC3

Identifier: GO:0007006
Synonyms: mitochondrial membrane organisation
Parent terms: is a mitochondrion organization; is a membrane organization
Child terms with annotated genes: inner mitochondrial membrane organization (35); outer mitochondrial membrane organization (4); protein insertion into mitochondrial membrane (9)
